Tfap2c (transcription factor AP-2, gamma)
Mus musculus, TFLink, small-scale evidence

Targets (12):
- Adar (adenosine deaminase, RNA-specific): chromatin immunoprecipitation assay, inferred by curator [GTRD, TRED]; PMID 27924024, 17202159
- Cdk6 (cyclin dependent kinase 6): chromatin immunoprecipitation assay, inferred by curator [GTRD, TRRUST]; PMID 23967156, 29087512, 27924024
- Cdkn1a (cyclin dependent kinase inhibitor 1A): chromatin immunoprecipitation assay, inferred by curator [GTRD, TRRUST]; PMID 23967156, 29087512, 27924024
- Dmrt1 (doublesex and mab-3 related transcription factor 1): chromatin immunoprecipitation assay, inferred by curator [GTRD, TRRUST]; PMID 23967156, 29087512, 27924024
- Dnmt3b (DNA methyltransferase 3B): chromatin immunoprecipitation assay, inferred by curator [GTRD, TRRUST]; PMID 23967156, 29087512, 27924024
- Dnmt3l (DNA methyltransferase 3-like): chromatin immunoprecipitation assay, inferred by curator [GTRD, TRRUST]; PMID 23967156, 29087512, 27924024
- Fgf4 (fibroblast growth factor 4): chromatin immunoprecipitation assay, inferred by curator [GTRD, TRRUST]; PMID 23967156, 29087512, 27924024
- Hsd3b6 (hydroxy-delta-5-steroid dehydrogenase, 3 beta- and steroid delta-isomerase 6): chromatin immunoprecipitation assay, inferred by curator [GTRD, TRRUST]; PMID 11773066, 29087512, 27924024
- Kit (Kit proto-oncogene receptor tyrosine kinase): chromatin immunoprecipitation assay, inferred by curator [GTRD, TRRUST]; PMID 23967156, 29087512, 27924024
- Klf4 (Kruppel-like transcription factor 4 (gut)): chromatin immunoprecipitation assay, inferred by curator [GTRD, TRRUST]; PMID 23967156, 29087512, 27924024
- Nanos3 (nanos C2HC-type zinc finger 3): chromatin immunoprecipitation assay, inferred by curator [GTRD, TRRUST]; PMID 23967156, 29087512, 27924024
- Sfrp1 (secreted frizzled-related protein 1): inferred by curator [TRRUST]; PMID 23967156, 29087512
